carbamoyl phosphate synthetase I deficiency pathway
Homo sapiens, Rat Genome Database Pathway Ontology annotations

An autosomal recessive disorder resulting from alterations in the urea cycle pathway and due to defects in the hepatic mitochondrial enzyme carbamoyl phosphate synthetase 1.

Identifier: PW:0002220
Synonyms: carbamoyl phosphate synthase I deficiency pathway
Parent terms: is a mitochondrial disease pathway; is a inborn error of urea cycle pathway
Evidence codes: EXP inferred from experiment

Genes annotated directly: EXP from SMPDB (13):
GOT2, OTC, GLS2, SLC25A12, GPT, SLC1A4, CPS1, SLC1A5, ARG1, SLC25A15, ASS1, GLUD1, ASL
